Gene list: PBMC-L3-Proliferating Natural Killer
Species: Homo sapiens
Database: Enrichr library Azimuth 2023
Set type: marker genes of a cell type
Resource: https://azimuth.hubmapconsortium.org/

Genes (9):
CLSPN, FCER1G, KLRF1, PCLAF, PCNA, SMC2, TRDC, TYMS, TYROBP
